# abolished homologous chromosome segregation

Organism: Schizosaccharomyces pombe
Source: PomBase single-locus phenotype annotations

A cellular process phenotype in which homologous chromosome segregation does not occur. Homologous chromosome segregation is the process in which replicated homologous chromosomes are organized and then physically separated and apportioned to two sets during the first division of the meiotic cell cycle.

Genes whose perturbation gives this phenotype (1):
- rec8 (meiotic cohesin complex kleisin subunit Rec8): rec8-S412A (amino_acid_mutation, Not assayed or wild type, microscopy) PMID:20383139; rec8-7A (amino_acid_mutation, Not assayed or wild type, microscopy) PMID:20383139

Identifier: FYPO:0006315
Synonyms: abolished chromosome segregation during meiosis I; homologous chromosome segregation abolished
Parent terms: is a abnormal homologous chromosome segregation
